Gene set: cytokine
Species: Homo sapiens
Database: Harmonizome dataset Phosphosite Textmining Biological Term Annotations
Set type: biological term
Association: protein-biological term associations by occurrence of biological term in abstracts of publications describing phosphosite on protein
Measurement: association by text-mining

Genes (366):
USF1 LSP1 RBM4 SOCS3 RPS6KA5 JUNB GRIN2B CD4 NFKB1 DNER CHMP4C LY9 STAT5A BCL2L11 CD40 RALA SPI1 SORBS3 CRMP1 SLAMF1 CENPA LCP2 JAK3 SFPQ GAB2
NUDC ARHGAP35 OSMR RET TRPV1 IKBKB IRF8 MARK3 MARCKS JUN TACC3 IL6ST PTK2 TAX1BP1 PTPN6 DLC1 MAPK10 GPI HNRNPA1 NR2F6 LAT LIMK1 VAV3 MAPK9 AIMP1
PAK1 MAPRE3 NPM1 DYRK3 ACACA RPS6KB1 CCDC124 GMFG PHB2 MYL12B IKBKE SKAP1 AURKC HDAC5 CD300LB H3-3A MAPK8IP3 FER PLK1 CARD11 PCBP1 EIF4EBP1 ATXN10 TWIST1 KIF11
PRKD1 GFAP CEBPB FES PPP1R12A AKT1 RAF1 MAP3K2 PPP1CA VIM TAB1 FRK FCRL6 KCNN4 PLCG1 NFKBIA RPS6KA1 RAB11FIP3 BIRC5 CTNNB1 CCND2 NINL EIF4E MAPKAPK5 CENPU
CD28 CD200R1 NHERF1 CSF1R MAP9 NOS3 PRKCZ IL22RA1 STAT6 MAP3K7 PRKCE TRAF2 HNRNPD HSPB1 PLSCR1 CCR2 CALD1 FBXW7 ARHGEF2 FLNA IL2RB SYK ESR1 CAMK2A VAV1
MSN EGFR PRLR IFNAR1 EZR CCND1 SQSTM1 CRKL MCM2 TPD52 MAP3K3 NOTCH2 PBK SNAP23 IRS1 CDH5 RAPGEF2 MAPKAPK3 CEP55 MAZ PRKD2 ADD2 RIPK2 TACC1 RUNX1
CDCA8 IL9R SIRPA EPOR ITK GHR CASP1 IFNAR2 BRAF LRP6 KRT17 STAT2 LATS2 ILF3 STAT5B MET HTT BANP INPP5D STMN1 NFATC4 RACGAP1 JAK1 DOK2 IRF5
RPS6 POLR2A SHC1 TGFBR3 PITPNM1 CHEK1 JAK2 CARD9 FADD PRKCD LAT2 ADD1 SH3BP2 RB1 MYD88 BCR TJP1 BTK RDX LYN GSK3A PAG1 VCP CLIP1 ECT2
FOXA2 KIF23 SLC9A1 FOS INCENP DES CSF3R DNM1L ABL1 YY1 ELAVL1 FYB1 CORO1A ETS1 MAPK14 ELK1 SMAD2 CD247 CHEK2 PTPRA PLEKHG6 SDC4 YWHAZ HRAS TSC1
CBL HDAC9 STAT1 TP53 YBX1 ATR MPLKIP STAT4 IL16 NKX3-1 KIT RELA BAG2 SH2B1 KDR IRF7 PRKG1 EIF2B5 MAP3K14 GAB1 SIKE1 PRKRA CAMK2G LIFR FOXO3
PRC1 MAPK1 TBX21 ETS2 FBXL2 ZBTB17 SPSB1 IL13RA1 ADAM15 PARP10 CDC25A TGFBR1 HDAC4 DNM2 LCP1 GATA2 BLVRA ACLY STAT3 PTEN HNF4A ATM AURKB SMAD5 SRC
MAP2K3 CDK1 IL4R PTK2B PRKAA2 MYL9 GSK3B NRIP1 MAPK3 LEPR MAP2K4 PPP2CA NOS2 KRT8 TLR5 CHUK ZC3H12A SMAD1 IFNGR1 MAP3K6 MAP3K5 HMGB1 RXRA PPARGC1A CFL1
MAPK8 MYBBP1A HAVCR2 NFE2L2 SMAD9 CDKN1B RALGAPA2 CSF2RB MTOR IL21R IL7R FLT1 ATF2 INSR IRF3 IRF2 PPP1R12C PDLIM2 CREB1 HSF1 FOXO1 MAPKAPK2 MITF GJA1 MAP2K1
ICOS GORASP1 PIM1 IKBKG SMAD3 NFATC2 NFKBIB CUL5 DCP1A PTPN7 RPA2 BAD MAP3K8 LIMK2 OPTN MAP2K2 MCL1 RPTOR SPHK1 NCF1 GCH1 BCL10 MAP2K6 H3-3B PSTPIP1
CDK2 H3C1 PRKAA1 NDC80 GATA1 BCL2L1 ITCH FYN CORO1B ZAP70 MYH9 PTPN11 LCK DAB2 THEMIS2 RACK1
